21199797
Homo sapiens, miEAA, miRBase Pubmed precursor

microRNAs (284):
hsa-mir-4701 hsa-mir-4655 hsa-mir-4751 hsa-mir-4750 hsa-mir-4670 hsa-mir-3150b hsa-mir-4638 hsa-mir-4668 hsa-mir-4678 hsa-mir-3160-1 hsa-mir-4679-2 hsa-mir-4709 hsa-mir-4671 hsa-mir-4736 hsa-mir-3140 hsa-mir-4754 hsa-mir-4422 hsa-mir-4695 hsa-mir-3194 hsa-mir-3165 hsa-mir-4789 hsa-mir-4657 hsa-mir-4526 hsa-mir-4692 hsa-mir-4645
hsa-mir-4704 hsa-mir-4769 hsa-mir-3922 hsa-mir-3661 hsa-mir-4524a hsa-mir-1245b hsa-mir-3074 hsa-mir-466 hsa-mir-4801 hsa-mir-4714 hsa-mir-4781 hsa-mir-4793 hsa-mir-3120 hsa-mir-203b hsa-mir-3682 hsa-mir-4646 hsa-mir-122b hsa-mir-4725 hsa-mir-4776-2 hsa-mir-4710 hsa-mir-3130-2 hsa-mir-3065 hsa-mir-4436b-2 hsa-mir-4686 hsa-mir-3179-3
hsa-mir-4697 hsa-mir-4735 hsa-mir-4436b-1 hsa-mir-3189 hsa-mir-3622a hsa-mir-4780 hsa-mir-4636 hsa-mir-3183 hsa-mir-3117 hsa-mir-4729 hsa-mir-4718 hsa-mir-4423 hsa-mir-4658 hsa-mir-4797 hsa-mir-3173 hsa-mir-3126 hsa-mir-3192 hsa-mir-499b hsa-mir-4759 hsa-mir-4722 hsa-mir-2682 hsa-mir-4779 hsa-mir-4648 hsa-mir-4677 hsa-mir-4787
hsa-mir-3914-2 hsa-mir-4633 hsa-mir-3942 hsa-mir-3944 hsa-mir-4778 hsa-mir-4765 hsa-mir-3156-3 hsa-mir-4469 hsa-mir-4727 hsa-mir-4634 hsa-mir-4675 hsa-mir-4738 hsa-mir-3179-2 hsa-mir-4659a hsa-mir-4771-2 hsa-mir-4768 hsa-mir-3124 hsa-mir-4674 hsa-mir-3156-2 hsa-mir-4773-1 hsa-mir-4776-1 hsa-mir-4773-2 hsa-mir-4639 hsa-mir-4802 hsa-mir-3179-1
hsa-mir-4790 hsa-mir-3150a hsa-mir-1343 hsa-mir-4712 hsa-mir-4698 hsa-mir-4731 hsa-mir-4688 hsa-mir-4734 hsa-mir-4791 hsa-mir-4446 hsa-mir-3179-4 hsa-mir-4713 hsa-mir-4683 hsa-mir-4758 hsa-mir-4741 hsa-mir-3127 hsa-mir-4700 hsa-mir-4654 hsa-mir-4720 hsa-mir-4707 hsa-mir-3925 hsa-mir-4737 hsa-mir-2681 hsa-mir-4763 hsa-mir-3115
hsa-mir-514b hsa-mir-3691 hsa-mir-4679-1 hsa-mir-4760 hsa-mir-4742 hsa-mir-4798 hsa-mir-3936 hsa-mir-4673 hsa-mir-4721 hsa-mir-4520-2 hsa-mir-4659b hsa-mir-4794 hsa-mir-3130-1 hsa-mir-3136 hsa-mir-3913-1 hsa-mir-4693 hsa-mir-4520-1 hsa-mir-4771-1 hsa-mir-4474 hsa-mir-3156-1 hsa-mir-3688-2 hsa-mir-4642 hsa-mir-4762 hsa-mir-4664 hsa-mir-3940
hsa-mir-4743 hsa-mir-4733 hsa-mir-3152 hsa-mir-3180-1 hsa-mir-4699 hsa-mir-4775 hsa-mir-3176 hsa-mir-4772 hsa-mir-4637 hsa-mir-4656 hsa-mir-4689 hsa-mir-4436a hsa-mir-4467 hsa-mir-4803 hsa-mir-4652 hsa-mir-4706 hsa-mir-3914-1 hsa-mir-4724 hsa-mir-2467 hsa-mir-3160-2 hsa-mir-4732 hsa-mir-4665 hsa-mir-4705 hsa-mir-4719 hsa-mir-3121
hsa-mir-4684 hsa-mir-4740 hsa-mir-3200 hsa-mir-4795 hsa-mir-4774 hsa-mir-3180-2 hsa-mir-3659 hsa-mir-4796 hsa-mir-3529 hsa-mir-4696 hsa-mir-4761 hsa-mir-4726 hsa-mir-4653 hsa-mir-4777 hsa-mir-4804 hsa-mir-4651 hsa-mir-4785 hsa-mir-4644 hsa-mir-3187 hsa-mir-3679 hsa-mir-4650-2 hsa-mir-4767 hsa-mir-4669 hsa-mir-3619 hsa-mir-4782
hsa-mir-4635 hsa-mir-4685 hsa-mir-4691 hsa-mir-2355 hsa-mir-3129 hsa-mir-4640 hsa-mir-4641 hsa-mir-4746 hsa-mir-3911 hsa-mir-4749 hsa-mir-3145 hsa-mir-4715 hsa-mir-4716 hsa-mir-4649 hsa-mir-4489 hsa-mir-3158-1 hsa-mir-4717 hsa-mir-4471 hsa-mir-4784 hsa-mir-4748 hsa-mir-219b hsa-mir-451b hsa-mir-3198-2 hsa-mir-4680 hsa-mir-4676
hsa-mir-4682 hsa-mir-4766 hsa-mir-4667 hsa-mir-3177 hsa-mir-4764 hsa-mir-4663 hsa-mir-3143 hsa-mir-4788 hsa-mir-4757 hsa-mir-4728 hsa-mir-4687 hsa-mir-4632 hsa-mir-3198-1 hsa-mir-4660 hsa-mir-4666a hsa-mir-3170 hsa-mir-4650-1 hsa-mir-4694 hsa-mir-3677 hsa-mir-4753 hsa-mir-3614 hsa-mir-4661 hsa-mir-3162 hsa-mir-3664 hsa-mir-4770
hsa-mir-3157 hsa-mir-4756 hsa-mir-4662a hsa-mir-4739 hsa-mir-3128 hsa-mir-4711 hsa-mir-4747 hsa-mir-4799 hsa-mir-4672 hsa-mir-4690 hsa-mir-3688-1 hsa-mir-4723 hsa-mir-4647 hsa-mir-4744 hsa-mir-4755 hsa-mir-4708 hsa-mir-4703 hsa-mir-4786 hsa-mir-4529 hsa-mir-4783 hsa-mir-4752 hsa-mir-4745 hsa-mir-3175 hsa-mir-4800 hsa-mir-371b
hsa-mir-4730 hsa-mir-3146 hsa-mir-4662b hsa-mir-4643 hsa-mir-3926-2 hsa-mir-3131 hsa-mir-3660 hsa-mir-3064 hsa-mir-4681
